# PLEKHA3

Organism: Homo sapiens
Source: miEAA, miRTarBase mature

microRNAs (95):
hsa-miR-567, hsa-let-7g-5p, hsa-miR-1292-3p, hsa-miR-15b-3p, hsa-miR-466, hsa-miR-4643, hsa-miR-6870-5p, hsa-miR-5698, hsa-miR-190a-3p, hsa-miR-4525, hsa-miR-6825-5p, hsa-miR-652-5p, hsa-miR-3924, hsa-miR-541-3p, hsa-let-7e-5p, hsa-miR-196b-5p, hsa-miR-149-3p, hsa-miR-4458, hsa-miR-362-3p, hsa-miR-6878-5p, hsa-miR-3605-5p, hsa-miR-939-3p, hsa-miR-4486, hsa-miR-4705, hsa-miR-7111-5p,
hsa-miR-1277-5p, hsa-miR-4789-3p, hsa-miR-7107-5p, hsa-miR-5010-5p, hsa-miR-5011-5p, hsa-miR-548at-3p, hsa-miR-329-3p, hsa-miR-545-5p, hsa-miR-7977, hsa-miR-6883-5p, hsa-miR-4793-3p, hsa-miR-377-3p, hsa-miR-375-3p, hsa-miR-6850-3p, hsa-miR-196a-5p, hsa-miR-4447, hsa-miR-4252, hsa-miR-101-3p, hsa-miR-548ay-3p, hsa-miR-494-3p, hsa-miR-625-5p, hsa-let-7d-5p, hsa-miR-1250-3p, hsa-miR-4728-5p, hsa-miR-590-3p,
hsa-miR-202-3p, hsa-miR-6769a-5p, hsa-miR-133a-3p, hsa-miR-4649-5p, hsa-miR-3613-3p, hsa-miR-4665-5p, hsa-miR-4789-5p, hsa-miR-6785-5p, hsa-miR-3175, hsa-miR-153-5p, hsa-miR-98-5p, hsa-miR-6769b-5p, hsa-miR-1295b-5p, hsa-miR-654-5p, hsa-miR-92a-2-5p, hsa-miR-383-3p, hsa-miR-548t-3p, hsa-miR-589-5p, hsa-let-7b-5p, hsa-let-7f-5p, hsa-miR-1234-3p, hsa-miR-1912-3p, hsa-miR-8485, hsa-let-7c-5p, hsa-let-7i-5p,
hsa-miR-6729-5p, hsa-miR-223-5p, hsa-miR-4472, hsa-miR-4723-5p, hsa-miR-4500, hsa-miR-7703, hsa-miR-4716-3p, hsa-miR-548as-3p, hsa-miR-548aa, hsa-miR-511-3p, hsa-miR-144-3p, hsa-let-7a-5p, hsa-miR-661, hsa-miR-192-3p, hsa-miR-1275, hsa-miR-6794-5p, hsa-miR-410-3p, hsa-miR-548ap-3p, hsa-miR-297, hsa-miR-500b-3p
